# UDP-glucose:hexose-1-phosphate uridylyltransferase activity

Organism: Dictyostelium discoideum
Source: Gene Ontology annotations
Aspect: molecular function
Evidence codes: IEA electronic annotation

Catalysis of the reaction: alpha-D-galactose 1-phosphate + UDP-D-glucose = alpha-D-glucose 1-phosphate + UDP-D-galactose.

Genes annotated directly (1):
- DDB_G0282525 (hypothetical protein): enables, IEA

Identifier: GO:0008108
Parent terms: is a uridylyltransferase activity
